Organism: Mus musculus
Source: miEAA, miRTarBase mature

microRNAs (20):
- mmu-miR-3082-3p
- mmu-miR-500-3p
- mmu-miR-10a-5p
- mmu-miR-292a-5p
- mmu-miR-339-5p
- mmu-miR-706
- mmu-miR-501-3p
- mmu-miR-290a-5p
- mmu-miR-741-3p
- mmu-miR-466i-3p
- mmu-miR-329-3p
- mmu-miR-5135
- mmu-miR-3089-5p
- mmu-miR-362-3p
- mmu-miR-1950
- mmu-miR-546
- mmu-miR-3093-5p
- mmu-miR-1195
- mmu-miR-804
- mmu-miR-10b-5p

microRNA set: Ube2v2
